CEMVR
Caenorhabditis elegans, Alliance of Genome Resources curated wild-type expression

Male specific cephalic neurons (programmed cell death in hermaphrodite embryo) open to outside, possible function in male chemotaxis toward hermaphrodite.

Identifier: WBbt:0004939
Parent terms: is a anatomical entity; is a CEM; is a embryonic cell

Genes expressed here (33):
- F49C5.12 (uncharacterized protein): (Nematoda Life Stage, in situ reporter) PMID:30416013
- osm-6 (Intraflagellar transport protein 52 C-terminal domain-containing protein): (Nematoda Life Stage, in situ reporter) PMID:9475731
- flp-19 (WANQVRF-amide): (Nematoda Life Stage, in situ reporter) PMID:15236235
- unc-17 (Vesicular acetylcholine transporter unc-17): (Nematoda Life Stage, in situ reporter) PMID:26705699; (Nematoda Life Stage, expression assay) PMID:30599092
- daf-19 (RFX-like transcription factor daf-19): (Nematoda Life Stage, in situ reporter) PMID:20923979
- daf-37 (G-protein coupled receptor daf-37): (Nematoda Life Stage, in situ reporter) PMID:22665789
- ceh-30 (Homeobox protein ceh-30): (Nematoda Life Stage, in situ reporter) PMID:18056429; (Nematoda Life Stage, in situ reporter) PMID:18056428; 1 more
- mcm-3 (DNA replication licensing factor MCM3): (Nematoda Life Stage, in situ reporter) PMID:35334227
- klp-6 (Kinesin-like protein): (Nematoda Life Stage, in situ reporter) PMID:15753033
- unc-86 (Transcription factor unc-86): (Nematoda Life Stage, in situ reporter) PMID:26705699
- cil-7 (CILiary localization): (Nematoda Life Stage, in situ reporter) PMID:26041936
- tbb-4 (Tubulin beta-4 chain): (Nematoda Life Stage, in situ reporter) PMID:20421600
- srr-7 (Gustatory receptor): (Nematoda Life Stage, in situ reporter) PMID:36801937
- srw-97 (G-protein coupled receptors family 1 profile domain-containing protein): (Nematoda Life Stage, in situ reporter) PMID:36801937
- trf-1 (TNF Receptor Associated Factor (TRAF) homolog): (Nematoda Life Stage, in situ reporter) PMID:30416013; (Nematoda Life Stage, in situ reporter) PMID:36801937
- srg-5 (Serpentine receptor class gamma-5): (Nematoda Life Stage, in situ reporter) PMID:29293491
- stam-1 (Signal transducing adapter molecule 1): (Nematoda Life Stage, in situ reporter) PMID:17581863
- ttll-11 (Tubulin polyglutamylase ttll-11): (Nematoda Life Stage, in situ reporter) PMID:29129530
- lov-1 (Location of vulva defective 1): (Nematoda Life Stage, in situ reporter) PMID:15563610; (Nematoda Life Stage, in situ reporter) PMID:10517638; 1 more
- nphp-4 (uncharacterized protein): (Nematoda Life Stage, in situ reporter) PMID:15817158
- atp-2 (ATP synthase subunit beta, mitochondrial): (Nematoda Life Stage, in situ reporter) PMID:15563610
- cho-1 (High-affinity choline transporter 1): (Nematoda Life Stage, in situ reporter) PMID:26705699
- sid-2 (Systemic RNA interference defective protein 2): (Nematoda Life Stage, expression assay) PMID:35334227
- enpp-1 (Ectonucleotide pyrophosphatase/phosphodiesterase C27A7.1;NUC domain-containing protein): (Nematoda Life Stage, in situ reporter) PMID:35334227
- ida-1 (Receptor-type tyrosine-protein phosphatase-like ida-1): (Nematoda Life Stage, in situ reporter) PMID:11086294
- osm-3 (Osmotic avoidance abnormal protein 3): (Nematoda Life Stage, in situ reporter) PMID:21982591
- nphp-2 (ANK_REP_REGION domain-containing protein): (Nematoda Life Stage, in situ reporter) PMID:22393243
- ccpp-1 (Cytosolic carboxypeptidase 1): (Nematoda Life Stage, in situ reporter) PMID:21982591
- nphp-1 (Nephrocystin-1-like protein): (Nematoda Life Stage, in situ reporter) PMID:15817158
- osm-9 (Ion transport domain-containing protein): (Nematoda Life Stage, in situ reporter) PMID:18037411
- cwp-5 (Coexpressed With Polycystins): (Nematoda Life Stage, in situ reporter) PMID:20223935
- tba-6 (Tubulin alpha chain): (Nematoda Life Stage, in situ reporter) PMID:20421600
- pkd-2 (Polycystin-2): (Nematoda Life Stage, in situ reporter) PMID:10517638; (Nematoda Life Stage, in situ reporter) PMID:18407554; 8 more
